NZM42
Homo sapiens, Enrichr library DepMap CRISPR GeneDependency CellLines 2023

Set type: genes whose CRISPR knockout reduces the fitness of a cancer cell line
Resource: https://depmap.org/

Genes (515):
TAF6L, CIP2A, WDR48, PLCB3, LSM12, PARS2, MRPL20, NUDT8, HOXD13, COASY, COQ3, HSD17B10, DRG1, COA3, SLC15A3, NRAS, COX6B1, UQCRB, HARS2, DIDO1, PDCL, CS, KRTAP4-5, TMEM41B, H2AC21,
STAG2, ZFR, NKAPD1, FKBP2, BRD2, LCMT1, GPR137, CACNB3, NDUFA8, DIS3L, MED19, BIRC2, MDM2, JMJD6, ADNP, MYG1, H2AC25, PDSS2, HUS1, ALKBH4, MAP3K11, BRMS1, RCC1L, NDUFAF3, MARCHF9,
ZNHIT1, ATP5ME, NDUFAF6, NSUN4, HNRNPUL2, HDAC4, PDCD6IP, NUDT22, COX16, DHX30, ATP5MC1, COQ5, NDUFV1, SETDB1, SMIM1, AKTIP, CREG1, QRICH1, POLG, BCDIN3D, CUL2, BRCA1, MALSU1, NUTM2A, PTBP1,
ZW10, MIPEP, MRPL50, SPNS1, LIAS, SLFNL1, CCDC88B, TPBGL, NISCH, CCDC43, TBX10, CHAMP1, DARS2, TESMIN, KRTAP4-3, KRTAP5-1, TBX2, OST4, DLD, UQCR10, ATP5PF, H4C5, NDUFAF7, CARNS1, PTCD1,
TSLIG3B, TIMM8A, CDC42SE1, NDUFS3, PSMD9, COG7, AARS2, IRF4, USP24, RBSN, TIGD5, MRPS30, CYP27B1, EEF1E1, CTSK, SERINC4, MRPL18, RAB7A, DPY30, MRPS28, MLLT6, NDUFS1, KLHL11, MDC1, MRPL17,
TRMT10C, HSPA14, SRSF5, TCIRG1, PFDN4, MRPL19, NIPBL, SMARCA4, MOG, THEM5, NUBPL, TWNK, RBBP7, NDUFB2, NPEPPS, SKIC3, WARS2, GSTO1, SDHB, NDUFB4, NDUFB11, TEDC2, TMEM216, PNISR, ERAL1,
MRPL9, MLX, OR4K1, WAPL, AHCYL1, MAFF, ZFP36L2, RBM5, SLC30A9, EP300, SOX9, ATP5MG, RTRAF, HOXC10, MRPL13, H2AC8, GSTP1, UBA6, COA6, SNX32, HAPLN2, UQCC3, DPY19L2, OXLD1, SETD1B,
NAF1, SYT12, MITF, NCOA4, SLC25A38, JAZF1, EIF5B, PTP4A1, CRTC3, SPAG4, GATAD1, TAF3, TUFM, MT2A, TAF4, RNF31, SLC33A1, GATC, MACROD1, MGAT2, LLPH, DDI2, CYC1, NDUFB8, UBIAD1,
EGR4, PDSS1, PPP6R3, GADD45GIP1, NXT1, FANCL, BLTP2, NAA30, MAPKAPK5, VCPIP1, FAAP20, IMMT, REV3L, NDUFC1, UBE2Q1, PDS5A, NDUFB5, FOXRED1, XRRA1, COA5, RBM10, COG6, NFKBIE, TRIM28, GRSF1,
MRPS18C, B3GNT6, PPA2, TOR2A, COIL, MRPS31, RTN4IP1, MRPL15, CTDSP2, PTGES3, MAP2K2, RRP36, FANCM, MEAF6, ELOA, COX18, SLC38A2, POGZ, ANP32E, FERMT2, ZMIZ1, GCN1, MATN1, MRM3, ACAD9,
MED7, TIPRL, TEFM, RTL1, POLE4, ZCCHC7, MED24, SLIRP, ZMYM4, AURKAIP1, SMG8, NDUFA1, TSFM, CBFB, C1QBP, TMEM242, LCE3A, UBE4B, CSKMT, DDX28, ARMC10, GFM2, PAQR6, SDHAF2, COX6C,
BRAP, MRPL28, NDUFA2, CD2BP2, NUDT16L1, DUSP4, MRPL46, HSD17B12, MBTD1, CHTF18, TSC22D2, TAF1D, TMEM230, POLQ, HNRNPR, MRPL23, HSF1, MRPS17, SP6, INHBE, LAGE3, DLST, NDUFAF4, TACC3, LYSMD1,
MGAT1, CRTC2, FERMT3, EED, MRPL48, PIGH, MUC20, CNOT2, MTERF3, SP1, SPAG5, NDUFS2, RAF1, TFAP2A, VPS53, GPX8, MANF, RHNO1, NSUN5, PET117, TIMM17A, VEGFB, PRCC, SINHCAF, ENPP7,
PALB2, DPM3, ATP23, MRPL12, KEAP1, CLDN15, C16orf86, BARD1, PRDX2, WWTR1, FANCF, IRS2, MRPS2, PAGR1, FASN, MRPL58, COQ2, ACACA, GFM1, NACA2, NDUFA6, CNIH4, RNF168, UQCRQ, BBLN,
SCG5, PRKAB2, MT1X, CASC3, UBAP2L, PGRMC2, PRDM10, MRPL40, LENG1, H2BC18, NR2C2AP, TAF13, ANKRD49, PARL, TRIT1, CUL7, AVEN, COA7, TLCD1, MTRF1L, HAPSTR1, DNAJA1, MAPK1, SCYL1, SHOC2,
POLG2, KMT2D, MAPRE1, NPB, ITGAV, MRPS18B, IER3IP1, SOX10, KAT7, MRPS27, ANKRD39, NASP, ZNF143, BRCA2, METTL17, SYNCRIP, H4C2, PCNX3, CDC42EP2, ADRM1, PRUNE1, MTFMT, PPP2R2A, XRCC1, GPIHBP1,
NFU1, FOSL2, CNIH2, TMEM127, CCNC, PRRC2A, PTTG1, RPS6KA4, ABRAXAS1, NUP35, VPS45, ISCA1, SLC29A2, ZMYM3, NOA1, MRPL3, PSME3, EHMT2, RNF169, SAP130, KCNK4, VOPP1, MED25, MSL1, PGBDF,
MRPS9, SCNM1, CSH2, TCERG1, POLD4, IQCC, POU2F1, PRDX5, SCO1, DROSHA, IL18BP, PHF12, H1-2, SLC25A28, ARID1A, TRIM46, PYM1, RAD51B, STAT5A, MRPS35, RSAD1, ANKRD52, TSPAN31, CHKA, FADD,
PLEKHM1, NDUFV2, GLRX5, COX4I1, EEF1AKMT3, ASF1A, FRG2C, KAT6A, MRPS6, PAXIP1, NDUFA5, ZNF687, MRPL47, PTAR1, ZNF593, GATAD2A, THUMPD1, BAD, GNAQ, ACD, PDCD5, AKIRIN1, BRAT1, DDN, COX10,
SFR1, IBA57, LTAP1, BAZ1B, DEFB129, COX11, RPUSD4, POLE3, MED23, SMARCD1, HCCS, KMT2B, NDUFB6, SHLD2, SP2, MRPL14, MTO1, NFE2L3, CAND1, COX8A, ADSS2, PHF23, C12orf56, MRPL16, VEZF1,
ZEB2, WAC, SFXN4, COX5B, H2AC7, ARHGAP11A, H1-4, WDR73, TIMMDC1, LST1, COX19, MZT2A, RARS2, CCDC137, MRPS7
